Organism: Bos taurus
Source: Gene Ontology annotations
Aspect: cellular component
Evidence codes: IBA biological aspect of ancestor; IDA direct assay; IEA electronic annotation; ISS sequence or structural similarity

Genes annotated directly (10):
- A0A3Q1MR28: is active in, IBA
- ASPA (aspartoacylase): is active in, IEA
- CALM (calmodulin-like): is active in, IBA
- ERMN (ermin): is active in, IBA | located in, IEA
- HSP90AA1 (heat shock protein 90 alpha family class A member 1): is active in, IBA
- MBP: located in, IDA PMID:10394626; IEA
- MYO1D (myosin ID): located in, IEA; ISS (part of peripheral nervous system); ISS (part of oligodendrocyte); ISS
- PLLP (plasmolipin): located in, IDA PMID:1695242; IEA
- PLP1 (proteolipid protein 1): is active in, IBA | located in, ISS; IEA
- PRXL2B (peroxiredoxin like 2B): located in, IEA; ISS (part of oligodendrocyte) PMID:18006499

Genes annotated directly: located in, IEA (10):
CNTN2, GJC2, ERBB2, MAG, CALM2, CLCN2, CNP, SIRT2, TUBB4A, PMP2

Further genes annotated to more specific terms (5):
- NCMAP
- CLDN19 (claudin 19)
- PRKCI (protein kinase C iota)
- SCRIB (scribble planar cell polarity protein)
- MPDZ (multiple PDZ domain crumbs cell polarity complex component)

GO term: myelin sheath
An electrically insulating fatty layer that surrounds the axons of many neurons. It is an outgrowth of glial cells: Schwann cells supply the myelin for peripheral neurons while oligodendrocytes supply it to those of the central nervous system.
Identifier: GO:0043209
Parent terms: is a cellular anatomical structure
Child terms with annotated genes: myelin sheath abaxonal region (1); myelin sheath adaxonal region (1); compact myelin (7)
